Set: negative regulation of cyclic nucleotide biosynthetic process (GO:0030803)
Species: Caenorhabditis elegans
Database: WormEnrichr library GO Biological Process AutoRIF
Set type: genes linked to the term through PubMed papers that mention both

Genes (15):
- cye-1 (G1/S-specific cyclin-E)
- egl-4 (cGMP-dependent protein kinase;cGMP-dependent protein kinase egl-4)
- F46C5.9 (WD_REPEATS_REGION domain-containing protein)
- gcy-27 (Receptor-type guanylate cyclase gcy-27)
- gcy-33 (Soluble guanylate cyclase gcy-33;guanylate cyclase)
- gcy-34 (Soluble guanylate cyclase gcy-34)
- mec-3 (Mechanosensory protein 3)
- odr-1 (guanylate cyclase)
- osm-6 (Intraflagellar transport protein 52 C-terminal domain-containing protein)
- pcn-1 (Proliferating cell nuclear antigen)
- rgs-2 (RGS domain-containing protein;Regulator of G-protein signaling rgs-2)
- rgs-3 (RGS domain-containing protein;Regulator of G-protein signaling rgs-3)
- sacy-1 (RNA helicase)
- spr-1 (REST corepressor spr-1)
- twk-1 (Potassium channel domain-containing protein)
